microRNA set: Slc35d2
Species: Mus musculus
Database: miEAA, miRTarBase mature

microRNAs (29):
mmu-miR-100-5p mmu-miR-1264-3p mmu-miR-5114 mmu-miR-710 mmu-miR-99b-5p mmu-miR-1955-5p mmu-miR-3475-3p mmu-miR-1843b-5p mmu-miR-1195 mmu-miR-26a-5p mmu-miR-743b-3p mmu-miR-3471 mmu-miR-3106-5p mmu-miR-466b-3p mmu-miR-5133 mmu-miR-369-3p mmu-miR-26b-5p mmu-miR-466l-3p mmu-miR-466c-3p mmu-miR-125b-2-3p mmu-miR-466p-3p mmu-miR-99a-5p mmu-miR-1194 mmu-miR-743a-3p mmu-miR-3089-5p
mmu-miR-468-3p mmu-miR-374b-5p mmu-miR-546 mmu-miR-24-3p
